Disease: acromesomelic dysplasia, Hunter-Thompson type
Species: Danio rerio
Database: Alliance of Genome Resources disease annotations
Description: An acromesomelic dysplasia that has material basis in mutation in AMDH gene which results in normal axial skeleton but fused bones in the located in hand or located in foot.
Identifier: DOID:0080051
Synonyms: acromesomelic dysplasia 2C; acromesomelic dysplasia 2C, Hunter-Thompson type; AMD2C; AMDH
Parent terms: is a autosomal recessive disease; is a acromesomelic dysplasia
Evidence codes: IEA electronic annotation

Associated genes (1):
- gdf5 (growth differentiation factor 5): implicated via orthology, IEA based on GDF5 (Hsa), Gdf5 (Mmu)
